Hypotrichosis of the scalp
Homo sapiens, Enrichr library DisGeNET

Set type: genes associated with a disease
Resource: https://www.disgenet.org

Genes (10):
- APCDD1 (APC down-regulated 1)
- CDSN (corneodesmosin)
- CLDN1 (claudin 1)
- DSG4 (desmoglein 4)
- KRT74 (keratin 74)
- LIPH (lipase H)
- LPAR6 (lysophosphatidic acid receptor 6)
- NTRK1 (neurotrophic receptor tyrosine kinase 1)
- RPL21 (ribosomal protein L21)
- SNRPE (small nuclear ribonucleoprotein polypeptide E)
